# respiratory tube development

Organism: Gallus gallus
Source: Gene Ontology annotations
Aspect: biological process
Evidence codes: IEA electronic annotation

The process whose specific outcome is the progression of the respiratory tube over time, from its formation to the mature structure. The respiratory tube is assumed to mean any tube in the respiratory tract.

Genes annotated directly (2):
- A0A8V0XN14: involved in, IEA
- PCSK5 (proprotein convertase subtilisin/kexin type 5): involved in, IEA

Further genes annotated to more specific terms (29):
- TCF21 (transcription factor 21)
- BMPR2 (bone morphogenetic protein receptor type 2)
- BLOC1S6 (biogenesis of lysosomal organelles complex 1 subunit 6)
- SLC23A1 (solute carrier family 23 member 1)
- YWHAZ (tyrosine 3-monooxygenase/tryptophan 5-monooxygenase activation protein zeta)
- NFIB (nuclear factor I B)
- SOX11 (SRY-box 11)
- CCDC40 (coiled-coil domain containing 40)
- BMP4 (bone morphogenetic protein 4)
- GRHL2 (grainyhead like transcription factor 2)
- FBN1 (fibrillin 1)
- NPHP3 (nephrocystin 3)
- STRA6 (stimulated by retinoic acid 6)
- CTSH (cathepsin H)
- LOC100859272 (WAP four-disulfide core domain protein 2-like)
- FOXJ1 (forkhead box J1)
- ZIC3 (Zic family member 3)
- DNAAF1 (dynein axonemal assembly factor 1)
- CCDC39 (coiled-coil domain containing 39)
- PROX1 (prospero homeobox 1)
- FGF10 (fibroblast growth factor 10)
- WNT11 (Wnt family member 11)
- PKD1 (polycystin 1, transient receptor potential channel interacting)
- BMP2 (bone morphogenetic protein 2)
- TGFB2 (transforming growth factor beta 2)
- TBX2 (T-box transcription factor 2)
- ITGA3 (integrin subunit alpha 3)
- CTSZ (cathepsin Z)
- TGFBR2 (transforming growth factor beta receptor 2)

Identifier: GO:0030323
Parent terms: is a tube development; is a animal organ development
Child terms with annotated genes: lung development (30); bronchiole development (1)
